# glucuronoside transmembrane transporter activity

Organism: Rattus norvegicus
Source: Gene Ontology annotations
Aspect: molecular function
Evidence codes: ISO sequence orthology

Enables the transfer of a glucuronosides from one side of a membrane to the other. Glucuronosides are any compound formed by combination of glycosidic linkage of a hydroxy compound (e.g. an alcohol or a saccharide) with the anomeric carbon atom of glucuronate.

Genes annotated directly (1):
- Abcc3 (ATP binding cassette subfamily C member 3): enables, ISO

Identifier: GO:0015164
Synonyms: glucuronide transporter activity
Parent terms: is a carbohydrate derivative transmembrane transporter activity
